Organism: Mus musculus
Source: Gene Ontology annotations
Aspect: molecular function
Evidence codes: IEA electronic annotation; ISO sequence orthology

Genes annotated directly (1):
- Ptafr: enables, IEA; ISO

GO term: platelet activating factor receptor activity
Combining with platelet activating factor to initiate a change in cell activity.
Identifier: GO:0004992
Synonyms: PAF receptor activity
Parent terms: is a G protein-coupled receptor activity
